Organism: Homo sapiens
Source: Rat Genome Database Pathway Ontology annotations
Evidence codes: EXP inferred from experiment

Genes annotated directly (3):
- CYP2D6 (cytochrome P450 family 2 subfamily D member 6 (gene/pseudogene)): EXP from SMPDB
- SLC6A4 (solute carrier family 6 member 4): EXP from SMPDB
- SLC6A2 (solute carrier family 6 member 2): EXP from SMPDB

Pathway: desipramine pharmacokinetics pathway
The pathway of processing - absorption, distribution, metabolism or elimination - of desipramine. Genetic variations can result in changes in the availability of the drug.
Identifier: PW:0002089
Parent terms: is a desipramine drug pathway
